early onset progressive encephalopathy with brain atrophy and thin corpus callosum
Mus musculus, Alliance of Genome Resources disease annotations

An autosomal recessive intellectual developmental disorder characterized by onset at birth or in infancy of developmental delay, intellectual disability, seizures, secondary hypomyelination, cerebral atrophy, and thin corpus callosum that has material basis in homozygous or compound heterozygous mutation in the TBCD gene on chromosome 17q25.

Identifier: DOID:0070423
Synonyms: EARLY-ONSET PROGRESSIVE DIFFUSE BRAIN ATROPHY-MICROCEPHALY-MUSCLE WEAKNESS-OPTIC ATROPHY SYNDROME; PEBAT; TBCD-related condition; TBCD-RELATED DISORDERS
Parent terms: is a autosomal recessive intellectual developmental disorder; is a Atrophy; is a Nervous System Malformations
Evidence codes: IEA electronic annotation

Associated genes (1):
- Tbcd (tubulin-specific chaperone d): implicated via orthology, IEA based on TBCD (Hsa), Tbcd (Dme)
